GO term: netrin-activated signaling pathway
Species: Macaca mulatta
Database: Gene Ontology annotations
Description: The series of molecular signals initiated by the binding of a netrin protein to its receptor on the surface of the target cell, and ending with the regulation of a downstream cellular process, e.g. transcription. Netrins can act as chemoattractant signals for some cells and chemorepellent signals for others. Netrins also have roles outside of cell and axon guidance.
Identifier: GO:0038007
Synonyms: netrin signaling pathway; netrin-activated signal transduction pathway; netrin-activated signalling pathway; netrin-mediated signaling pathway
Parent terms: is a cell surface receptor signaling pathway
Aspect: biological process
Evidence codes: IEA electronic annotation

Genes annotated directly: involved in, IEA (6):
- TUBB3 (tubulin beta 3 class III)
- UNC5A (unc-5 netrin receptor A)
- UNC5B (unc-5 netrin receptor B)
- UNC5C (unc-5 netrin receptor C)
- UNC5CL (unc-5 family C-terminal like)
- UNC5D (unc-5 netrin receptor D)
